Transcription factor: ZNF426 (zinc finger protein 426)
Species: Homo sapiens
Database: ChEA3 tissue library, urinary
Content: genes co-expressed with the factor in samples of this tissue

Co-expressed genes (300):
ZFP14, ZNF470, CDKL5, SSBP2, OLA1P3, HELB, KLRD1, OPHN1, RP11-111M22.2, ZNF562, TOGARAM2, ASB3, CSPG4P12, TMEM212, ZNF268, ZNF788P, ADAMTSL3, CCDC122, ABCC9, C12orf76, PARP15, PCDHA4, TMEM182, PGM5P2, CCDC90B,
CRYBB2P1, WHAMMP2, RP11-74M13.4, KCNB1, KCNE4, ZSCAN30, ZKSCAN3, HNRNPA1P54, SPINK9, AP4S1, CCDC30, KIAA1328, ODF2L, ZNF519, ZNF568, WTIP, NPFFR1, LCLAT1, ALG11, WDPCP, KPNA5, CTCFL, ZNF549, CCDC125, ZNF26,
SULT1B1, INO80C, ZNF37A, POU5F2, CYB5R5, TMEM236, HTN1, FGF13, ZNF665, ZNF430, PDE6A, RP5-1000K24.2, FAM228B, ZC3H8, PEAK1, RP11-307A17.2, GALR1, KIAA2012, EYS, CA5B, FTO, TBC1D8B, RP11-10O17.1, KIR3DX1, FAM241A,
FAM186A, ZNF660, INTU, CTD-2554C21.2, ATP10B, C8orf34, EFCAB5, STK33, HTRA4, FAM9C, MLANA, MTRFR, WHAMMP3, CCDC144A, SLC27A5, ZNF37BP, ZNF264, CYSLTR1, NOPCHAP1, ZNF490, ZNF429, MIPOL1, PPIP5K2, USP8, RPAP2,
SFT2D2, MEFV, ZNF347, STK31, ACBD7, CFAP69, STK3, EFHC1, C4orf36, RP1-76C18.1, RASEF, SLC4A8, GPR82, ATP9B, ZNF273, CYB5R4, CFAP107, ZNF471, ZC3H11D, MYLK3, NEDD4, GRAMD4P3, C4BPB, CEP43, NWD1,
OR7D2, UNC80, PPP5D1P, SAG, TCAF2, CFAP54, ZDHHC15, ZNF726, RP11-15G8.1, RP11-169L17.3, HTN3, GYG2P1, RDH16, RP11-455G16.1, ZNF506, COL28A1, FRK, RP11-124L9.2, REDIC1, ZNF774, HNRNPA1P40, SPATA6L, UGGT2, ADCY2, ZNF225,
XPNPEP3, KCNA7, TEX9, SERPINA10, LGI1, KYNU, ZNF555, RP11-153M7.3, ZNF493, USP33, TCTN1, SLC24A4, TTC16, KCNV1, LCN15, AL023806.1, TCF23, SLC26A8, EFCAB6, SNX29P2, ZNF605, MGAT4C, ZNF200, NXNL2, POC1B,
LDHAL6CP, AGBL1, GSG1, SLFN12L, SCAI, C2orf81, MYH7B, LRRTM4, EPPIN, AC008072.1, PCDHB1, ASTN2, OPRD1, SHISA9, OR7E94P, DPY19L2P2, GLB1L3, HERC2P8, PUS7L, ZNF793, XKR4, METTL8, GSTO2, GFOD2, RNF222,
GLIPR1L2, CLN5, POU5F1B, AKR1B15, ARSG, CSMD3, ZNF844, ZNF8, SLC25A45, HERC2P5, GNRHR2, KIF6, CHRNB4, ZNF670-ZNF695, L2HGDH, PRDM7, NIBAN3, ALG9, CYP1A2, FAM47E, FAM221A, SRD5A1, ZNF765, GK5, NOS2P3,
CNKSR3, GPALPP1, LRCH3, MYT1L, GOLGA6L22, HOOK3, CEACAM22P, RNFT2, CLLU1, CIMIP5, CEP126, MOGAT3, GADL1, DLEU1, ZNF285, DNAH9, PCDHA9, MORC4, CHST6, LRRC57, NUBPL, RP11-484L7.2, ZNF814, FAM9B, KCTD19,
NEGR1, RP11-386I23.1, RP11-308D16.2, ORC4, ZNF677, EFCAB3, WBP2NL, ERVW-1, CCR4, PCDHGA8, WFDC1, XKR9, LRRC49, RP11-58E21.1, GABRG3, TCEANC2, ATXN3, ZNF667, RP11-153I24.5, LINC02898, SLIRP-OT1, SOD2, ARHGAP28, ZNF611, PRLHR,
LRRC74B, MED9, ZNF548, SHC4, ZNF546, MTO1, PLEKHD1, TECRL, VWC2, DDHD1, ZNF835, ABCA9, ZNF250, PXMP4, B4GALNT2, ZBTB8B, MAB21L3, UTS2B, TTC7B, SLC22A20P, CEP89, RILPL2, L3MBTL1, ZNF570, ZNF100
